Phenotype: increased urine prostaglandin level
Species: Mus musculus
Database: Mouse Genome Informatics, Mammalian Phenotype annotations of single-gene genotypes
Description: a greater amount of any prostaglandin in the urine compared to the normal state
Identifier: MP:0011563
Synonyms: hyperprostaglandinuria
Parent terms: is a abnormal urine prostaglandin level

Genes whose perturbation gives this phenotype (3):
- Clcnkb (chloride channel, voltage-sensitive Kb): Clcnkb<em1Haca>/Clcnkb<em1Haca> PMID:27421685; Clcnkb<tm1.1Doel>/Clcnkb<tm1.1Doel> PMID:27335120
- Ptgs2 (prostaglandin-endoperoxide synthase 2): Ptgs2<tm1.1Wls>/Ptgs2<tm1.1Wls> PMID:19758985
- Slc12a1 (solute carrier family 12, member 1): Slc12a1<urehr3>/Slc12a1<urehr3> PMID:20219826
